phosphatidylinositol metabolic process
Xenopus tropicalis, Gene Ontology annotations

The chemical reactions and pathways involving phosphatidylinositol, any glycophospholipid in which a sn-glycerol 3-phosphate residue is esterified to the 1-hydroxyl group of 1D-myo-inositol.

Identifier: GO:0046488
Synonyms: phosphatidylinositol metabolism; phosphoinositide metabolic process; phosphoinositide metabolism; PtdIns metabolic process; PtdIns metabolism
Parent terms: is a glycerophospholipid metabolic process
Child terms with annotated genes: phosphatidylinositol biosynthetic process (5); phosphatidylinositol acyl-chain remodeling (3); phosphatidylinositol dephosphorylation (34)
Aspect: biological process
Evidence codes: IBA biological aspect of ancestor; IEA electronic annotation

Genes annotated directly: acts upstream of or within, IEA (11):
- fig4 (FIG4 phosphoinositide 5-phosphatase)
- inpp5b (inositol polyphosphate-5-phosphatase B)
- ocrl (oculocerebrorenal syndrome of Lowe)
- pikfyve (phosphoinositide kinase, FYVE finger containing)
- pip4k2a (phosphatidylinositol-5-phosphate 4-kinase, type II, alpha)
- pip4k2b (phosphatidylinositol-5-phosphate 4-kinase, type II, beta)
- pip4k2c (phosphatidylinositol-5-phosphate 4-kinase, type II, gamma)
- pip5k1a (phosphatidylinositol-4-phosphate 5-kinase, type I, alpha)
- pip5k1b (phosphatidylinositol-4-phosphate 5-kinase, type I, beta)
- pip5k1c (phosphatidylinositol-4-phosphate 5-kinase, type I, gamma)
- pip5kl1 (phosphatidylinositol-4-phosphate 5-kinase-like 1)

Genes annotated directly: involved in, IBA (13):
- plcb2 (phospholipase C beta 2)
- plce1 (phospholipase C epsilon 1)
- plcg2 (phospholipase C gamma 2)
- LOC100496658 (1-phosphatidylinositol 4,5-bisphosphate phosphodiesterase gamma-1)
- plcl1 (phospholipase C like 1 (inactive))
- LOC100488276 (inactive phospholipase C-like protein 2)
- plcb3 (phospholipase C beta 3)
- plcb1 (phospholipase C beta 1)
- plcl2 (phospholipase C like 2)
- plch1 (phospholipase C eta 1)
- plcg1 (phospholipase C gamma 1)
- plch2 (phospholipase C eta 2)
- plcb4 (phospholipase C beta 4)

Further genes annotated to more specific terms (39):
sacm1l, inpp5d, agpat5, mtmr9, mtmr7, mtmr1, mrpl47, lpgat1, mtmr2, inppl1a, inpp5f, inpp5a, pip4p1, lclat1, mtm1, pi4k2a, vac14, LOC116409534, mtmr3, LOC101735025, LOC101734556, synj2, mboat7, cdipt, inppl1b,
mtmr4, inpp5e, mtmr6, inpp5a.2, XB5960519, LOC100216114, LOC101734627, synj1, inpp5j, pten, inpp5k, LOC101731958, sec16a, pip4p2
